# Joubert syndrome 38

Organism: Rattus norvegicus
Source: Rat Genome Database disease ontology annotations
Evidence codes: ISO sequence orthology

A Joubert syndrome that is characterized by hypotonia, global developmental delay, oculomotor apraxia, and breathing abnormalities, with a 'molar tooth sign' on brain MRI and that has material basis in compound heterozygous mutation in the KIAA0753 gene on chromosome 17p13.1.

Genes annotated directly (1):
- 4933427D14Rikl (RIKEN cDNA 4933427D14 gene like): ISO from OMIM; ISO from ClinVar PMID:17576681

Identifier: DOID:0061341
Synonyms: JBTS38
Parent terms: is a autosomal recessive disease; is a Joubert syndrome
